UBE2CBP
Homo sapiens, Enrichr library BioPlex 2017

Set type: proteins that physically interact with the named protein or belong to its complex
Resource: http://bioplex.hms.harvard.edu/

Genes (15):
BORA, CCM2, CPSF3, DEFA1, DNAAF2, FKBP6, GTPBP2, HSP90AB4P, KLHDC2, MEMO1, PPM1A, STIP1, SUFU, TSC22D3, TUBA4A
